negative regulation of primary miRNA processing
Caenorhabditis elegans, Gene Ontology annotations

Any process that stops, prevents or reduces the frequency, rate or extent of primary microRNA processing.

Identifier: GO:2000635
Synonyms: negative regulation of pri-miRNA processing; negative regulation of primary microRNA processing
Parent terms: is a negative regulation of miRNA processing; is a regulation of primary miRNA processing
Regulates: negatively regulates primary miRNA processing
Aspect: biological process
Evidence codes: IMP mutant phenotype

Genes annotated directly (1):
- lin-28 (Protein lin-28): involved in, IMP (has input let-7; happens during WBls:0000024; has input let-7; happens during WBls:0000027) PMID:21297634; IMP (has input let-7; happens during WBls:0000024; has input let-7; happens during WBls:0000027) PMID:25805859
